Organism: Mus musculus
Source: miEAA, GO Annotations indirect mature

microRNAs (1):
- mmu-miR-223-3p

microRNA set: negative regulation of ER-associated ubiquitin-dependent protein catabolic process (GO:1903070)
